Organism: Homo sapiens
Source: Enrichr library Enrichr Users Contributed Lists 2020
Set type: gene lists contributed by users
Resource: https://maayanlab.cloud/Enrichr

Genes (44):
TRAPPC13, ZNF107, ZNF208, FUNDC1, MBTPS2, MKNK2, ZNF99, ZNF697, PKD2L1, KLHL20, SIN3A, CYB5A, IL20RA, SERF2, TNFSF10, CEPT1, ELL3, AFG2B, TRIM6, ZNF729, NDOR1, NOL7, CD33, EFCAB11, SPG11,
SRD5A3, BICDL1, NAAA, ZAR1, CCDC57, OMA1, POC5, ZNF91, SIGLEC6, MAPT, ARL14, FCN2, SAMSN1, FCN1, BCAS1, SLC4A11, TMEM254, BRCA1, SMAD1

Set: Downregulated in mesenchymal TNBC (n=11) relative to non-mesenchymal (n=40) from the dataset GSE95700
Study: GSE95700
